microRNA set: LGSN
Species: Homo sapiens
Database: miEAA, miRTarBase mature

microRNAs (90):
hsa-miR-526b-3p, hsa-miR-486-3p, hsa-miR-4693-5p, hsa-miR-519d-5p, hsa-miR-302e, hsa-miR-4757-5p, hsa-miR-6833-3p, hsa-miR-520d-3p, hsa-miR-373-3p, hsa-miR-2114-3p, hsa-miR-660-3p, hsa-miR-378f, hsa-miR-520c-3p, hsa-miR-1278, hsa-miR-302c-3p, hsa-miR-106a-5p, hsa-miR-4659a-3p, hsa-miR-520a-3p, hsa-miR-378b, hsa-miR-888-5p, hsa-miR-20a-5p, hsa-miR-6764-5p, hsa-miR-221-5p, hsa-miR-3922-3p, hsa-miR-378i,
hsa-miR-520h, hsa-miR-302d-3p, hsa-miR-6873-3p, hsa-miR-378h, hsa-miR-1279, hsa-miR-2467-3p, hsa-miR-302a-3p, hsa-miR-4793-5p, hsa-miR-6878-3p, hsa-miR-4257, hsa-miR-5695, hsa-miR-6727-3p, hsa-miR-515-5p, hsa-miR-6809-3p, hsa-miR-93-5p, hsa-miR-544b, hsa-miR-302b-3p, hsa-miR-520e-3p, hsa-miR-186-3p, hsa-miR-8073, hsa-miR-6499-3p, hsa-miR-150-5p, hsa-miR-6747-3p, hsa-miR-1200, hsa-miR-4318,
hsa-miR-378c, hsa-miR-7856-5p, hsa-miR-6807-5p, hsa-miR-519d-3p, hsa-miR-6845-3p, hsa-miR-4324, hsa-miR-892a, hsa-miR-4722-3p, hsa-miR-6778-3p, hsa-miR-20b-5p, hsa-miR-6875-3p, hsa-miR-3176, hsa-miR-6086, hsa-miR-4659b-3p, hsa-miR-455-3p, hsa-miR-4768-5p, hsa-miR-371a-5p, hsa-miR-4312, hsa-miR-520b-3p, hsa-miR-422a, hsa-miR-1976, hsa-miR-519e-5p, hsa-miR-6798-5p, hsa-miR-1915-3p, hsa-miR-136-5p,
hsa-miR-378a-3p, hsa-miR-17-5p, hsa-miR-372-3p, hsa-miR-378d, hsa-miR-106b-5p, hsa-miR-1911-5p, hsa-miR-5193, hsa-miR-6516-5p, hsa-miR-512-3p, hsa-miR-212-5p, hsa-miR-6744-3p, hsa-miR-378e, hsa-miR-377-5p, hsa-miR-6805-5p, hsa-miR-520g-3p
